KLF11 (KLF transcription factor 11) (part 3 of 4)
Homo sapiens, TFLink, small- and large-scale evidence

Targets, continued:
PIGS, INO80B, SMG9, BAIAP2L1, ZMAT4, HNRNPF, USHBP1, PPP1R16A, EEF1AKMT1, SOAT1, WDR47, GNB1L, TMBIM6, CIB1, RBMX, ILF3, RNF114, GFM1, ERMARD, NVL, STX5, HPS4, GPRC5B, KCNC4, RNF24,
IDH1, LACC1, MDP1, XRCC5, TTLL6, HACE1, HEATR5B, ORMDL3, FAM161A, TTPAL, CCDC80, CHD8, LRRC71, KNL1, CAPZA2, TXNIP, RAB3C, CILP2, HS3ST3A1, MAK, ZMYM6, STRADA, NEDD4, SLC7A1, H2BC11,
ATP6AP2, GFAP, ARMC10, PCYT2, GRSF1, RAD17, HK2, EMG1, SP6, ELF3, MMRN2, ZNF207, UBE2L3, SNX16, CDK6, AFMID, MIA3, CCDC33, PHF23, COL3A1, NFYC, GRINA, NDUFV3, GTF2B, ZNF429,
MGAT4A, HYKK, MAN2B1, CEP290, PRDX5, NR2C2AP, IL1R1, RHBDD3, TP53, CRY2, S100A16, LNP1, MCAM, TMEM198, CLEC11A, SREK1IP1, LRRC3, NHLRC4, CDC123, RPL13A, PARP11, EML1, MTMR4, FKBPL, TAGLN,
FZD3, TGOLN2, COX8A, PPP2R5D, SSBP2, CKS1B, GEMIN6, WHRN, KNSTRN, ARRB2, HYOU1, TSN, SLC25A23, AHNAK2, ACAT2, CD81, C19orf53, PSMA5, R3HDM1, CBX4, TUSC2, DNAJC11, HOOK3, PDZK1IP1, MRPS9,
MPG, ALG5, SPHK1, CCDC110, EPHA3, TEX22, GAS2L3, CHRND, SRP19, INS, NEIL2, COQ8B, STRIP2, TRMT6, DISC1, TBCC, RTEL1, SPESP1, TRAPPC11, CSRP2, MAGED1, ASH1L, TMEM91, ENKD1, ZCCHC2,
KDM3A, COX17, CEMP1, GNB2, CALD1, CSNK1G1, SSH2, SEMA4F, CTNNB1, SEPHS1, ARPC3, HS3ST3B1, CTNNAL1, ADAM29, SESTD1, HGH1, CSGALNACT2, FHOD1, KLHL26, CREBL2, CDK20, SDF2, PEX3, PDE4DIP, OSBPL9,
PIH1D1, RAB42, NKD2, URGCP-MRPS24, ZNF596, ATP13A1, GCNT2, TOB2, FBXL13, HIRA, PALS2, AAGAB, BDP1, RPL37A, PARVA, STAT5A, ATP6V1G2-DDX39B, NEUROD4, HNRNPAB, TUBA1C, AMER3, GPT, FAH, BLVRA, AGMAT,
FANK1, SLC2A8, GRAMD2A, SLC12A4, PIK3C2A, ULK4, PTCD3, CBS, PLPP4, RORC, ZNF395, SMPD2, IMPDH1, TAFA2, FJX1, ATR, NR1D1, RXYLT1, SNRPB2, PRDM15, PLEC, FAM50B, LMCD1, CNNM4, NDUFA12,
PHACTR4, SLC35A3, ZNF713, ENDOG, MTCL1, C3, USP3, MORC4, SLC25A11, PALMD, FAM86C1P, PABIR3, GNPTG, SLC19A2, PHC1, POLD4, CGGBP1, SLC19A3, ZNF709, ZNF436, PNRC2, RFC2, P3H3, HOMER2, SCFD1,
NUDT6, SLC6A6, NFASC, PARVB, TEX9, LRP2BP, ARK2N, FTCDNL1, BBLN, EIF2D, INPPL1, ZNF354C, VPS8, DUSP6, MAP3K12, PGM2L1, MARS2, BTD, PDIA4, ANKDD1A, ETS1, PSTK, AIMP1, UBE2Z, WDR3,
CNOT8, EFHB, SLC30A9, GALNT18, LRATD1, AP2M1, FANCD2, OGFOD3, ASB13, UBXN6, METTL3, KIAA0586, CD9, TAFAZZIN, ZNF616, XRCC3, RUFY3, UBXN8, ARHGAP20, COL18A1, NOC2L, IZUMO4, TPI1, IRX3, SLX9,
ARF3, ARFGAP1, BACH1, MRPL34, PIGH, ST8SIA4, SRSF5, CKMT2, SCFD2, RBMX2, SYT2, TMEM143, TNFAIP3, OPA1, PFKFB2, INKA2, CHD6, IRAK4, TMEM268, HAUS7, GLOD4, ADAMTS1, SCAP, UGCG, HTR6,
BRK1, PRSS23, CFB, RNF43, ZNF706, MIF4GD, RNF122, CHRNA5, PSMC1, S100A13, PTEN, TLE1, PIGA, N4BP2L1, XYLT2, TMEM208, ISCA2, ARHGAP11B, PPP1R21, FASTK, POLL, DNAJC8, PABPC1L, EIF2AK3, FBXO9,
SPSB2, RTL8C, SCO2, C3orf62, CAND1, BRCC3, PHF5A, FN3KRP, TMEM128, PPIH, CHD4, AASDH, RECQL5, SDC3, TMEM263, SYP, CMTM8, TMPO, HDIP1, TAGLN2, ABAT, CEP83, RANBP3, HAUS2, COL1A2,
DNTTIP2, TUBB3, SLC30A4, ROCK1, ADCY6, C16orf86, KCTD15, RPP40, ZBTB5, SLBP, P4HA2, TNIP2, EMC9, C1D, SYNGAP1, ATP6V1C1, PLA2G4C, RNF6, GPLD1, CYB5R1, PFKM, NUDCD1, LPGAT1, RBM34, RANBP17,
MAP3K4, SSNA1, ZC3H12A, SNX25, C1RL, DMAC2, PCM1, CHERP, ACTN3, MRPS28, CPE, OSBPL2, LRRC8E, PTCD1, NRM, PHTF2, SHLD2, ZNF626, XAB2, MANBAL, SLC35G1, ZRANB3, PPAT, DNAH6, PDE4A,
NIPSNAP1, NOVA1, GSN, TSPAN33, SAP30BP, KPNA2, SLC25A34, CPEB1, BCL2L12, CTSC, HDAC9, GRHL1, PINLYP, GRPEL2, OBI1, NELFA, CDH23, ART3, C18orf32, KLF11, OBSCN-AS1, MLST8, DLG1, SFT2D3, RHBDD1,
GBE1, ASNS, SCNM1, FAM167A, RBBP9, MICB, ZDHHC14, E2F4, MAPK8IP1, ZNF14, AANAT, SEC61A2, PPME1, TRA2A, MAK16, CENPS, WIPI1, SHANK2, HSPA1A, UQCC3, PDSS2, TAOK1, BZW2, ZKSCAN3, BASP1,
CRIM1, GPAA1, HDHD5, MTCP1, DDX51, ART5, HAGH, NKD1, OTUD7A, AP1M1, SCO1, PLCG2, DZIP3, HYDIN, BCAT1, NDC80, SMARCC2, NAA80, MED14, EXOC7, PRPSAP1, NCOA2, SARAF, MYH15, SPOPL,
STIMATE-MUSTN1, TTLL9, TRMT44, JCAD, SAFB2, MRRF, CLXN, DUSP2, CCNI, EPHB3, TCN2, BET1L, ARL14EP, PLAUR, NUP214, SOBP, C6orf120, MON1B, B9D2, SAR1A, USP53, TRIM14, WDFY3, ACVR1, DPM1,
SET, NFIL3, BORCS5, EPC2, SACK1D, TBL3, KBTBD2, RAB29, TELO2, CCDC150, ZNF697, ENPP1, IL10RB, ADGRG6, HSF4, AK2, SPATS2L, SAMD8, TMEM129, ZNF513, OAS1, PHKG2, COL14A1, HIKESHI, CCDC6,
HROB, HSP90AB1, STMP1, PRXL2B, ZNF526, TGM2, SFXN3, TYMS, ABCF3, IMPACT, SEC62, BLTP3B, PRR13, RRAGC, ID1, PARG, ZNF530, MAP3K3, PLOD1, INSYN1, PIGT, SERTAD1, VPS37B, SNRPA, ADAMTS10,
ANTKMT, NCOA5, CDKN1B, UBR4, NYAP2, EXOC8, AMZ1, ACTN1, CXXC4, GPR146, LRRC59, CPT1C, TMEM179, USP15, ANXA11, EIF4ENIF1, MROH1, C6orf89, EIF5, PRKCSH, ILF2, PTGES3, RFC5, SLC60A1, ZNF785,
POC5, MLLT3, DNAJB1, ACAD9, NHERF2, TMT1B, MDH1B, SARNP, GPRIN1, WDR41, RAD21, SGSM3, BAZ2B, HDAC11, ATF7IP, SCARF2, NKAP, EEF1B2, PCLO, MKI67, GOT1, IWS1, IFT54, SP1, FBXO2,
PAQR8, IMP4, CCNL1, EVC2, BCL2L10, SAPCD2, LIN54, PLEKHG2, MOB1B, AP5B1, CENPO, TM2D3, RAB2B, CENPU, AP3S2, OGG1, PIERCE2, UBA1, TADA3, FAM193A, SEC16B, AGXT, PDX1, PIAS3, ADAM9,
DPF1, ZNF585A, NDUFA7, CCDC85C, IRX2, TMEM200B, UBTD1, RARS2, GSTM3, RAI14, KLF4, BTK, SDAD1, CLIC1, PEX12, FAM149B1, LLGL1, ANKRD53, AKR1C2, RP9, PHRF1, ZNF79, RGS16, MRPL53, STK26,
WDR77, MCM3AP, POMT2, IRF9, GABRB3, CDC16, TOX2, ATP5MC1, CNN3, RCN1, COPA, ENDOU, ZDHHC8, SMARCA2, ZNF613, RBMXL1, GGPS1, SCG2, TLCD4, AFF1, TSEN34, GNAI1, LIN52, IKBKG, FBXL6,
ZNF324B, CLK2, PTMS, TNPO1, MOSPD1, NIBAN3, UTP18, DCBLD2, PIDD1, ABTB1, UGT2A3, SLC26A2, WRAP53, MAT2B, KIAA0753, SPATA6, TSSK3, CAMK2N2, TTC23L, CSNK2A2, PMS2, RBM19, NAAA, MLC1, DNM2,
FZD9, MAP3K5, TSR1, KITLG, SLC67A1, ZNF653, TAPBPL, GUK1, HMOX2, GPAT3, TTC21A, RPS24, DLEU1, ARID3A, TMEM184A, EHHADH, MSH3, VAV2, ISOC1, SLC12A9, RBSN, LSS, TUBB2A, DDX49, CXXC1,
SYT4, CDK14, KLF10, NME4, PIGX, ZNF700, PRPF3, ASAH1, TMEM123, SFR1, RPL35A, MCCC1, ACTR3B, ZRANB2, SNX14, PPP5D1P, SGO2, TJP1, C14orf119, VPS72, RIOK2, HOOK2, ZFC3H1, SEC23A, EAF1,
ZFP91-CNTF, PDF, FAHD2A, NPAT, HLA-DMA, ARHGEF2, UBR3, ASF1B, FAM43A, GMPPA, MOSPD3, EDF1, SPOUT1, RAB2A, DORIP1, AP1AR, PYGO1, SMCO4, WNT7B, PPT1, PABIR1, LYST, RTL5, DIPK2A, PBX2,
TACO1, HSPH1, ABCA7, PRND, SYVN1, UFD1, ZNF350, MESD, SRP72, SRSF7, TSC1, TRIM34, IL13, ABCD1, SPTBN1, ZFAND2B, RANBP10, MAIP1, NIT2, TMEM218, MSH6, RAB1B, CROT, CRIP2, DEDD,
TNNT1, PSMD3, ZNF134, RUNDC1, MRPL39, PSMD7, WDR12, ARID4A, PLEKHH1, TMLHE, RARS1, TIAL1, CATSPERE, USP10, CBX2, FAM177A1, SMO, CCDC107, PRR11, MARCHF4, CCNDBP1, PPIE, GPATCH2L, CAPN5, TMEM38B,
HTATIP2, AFDN, TLE3, CALM2, ANKRD49, PKDCC, STK33, TESMIN, PSMD9, LYRM9, CFAP161, IDUA, CHTOP, HIF3A, SFSWAP, HDAC7, CCDC163, UBE2V1, FOXN4, CCDC34, CAMK1, NOTCH1, SMAGP, HSPB9, SPRED1,
TNFRSF19, INTS14, RMI1, SLC6A15, SLC25A26, EIF4A2, DNLZ, SUOX, SLC9C2, CFAP43, RPL36, TWF1, SRCAP, BLVRB, ZNF766, NEIL1, INTS4, PDE6D, LUM, SSR2, RTL10, POLR3A, ANXA4, TMED10, PLEKHB2,
DDI2, KDM3B, NCBP2, ERG, ROM1, ATOSB, ZNF354A, RFT1, MRPL1, PGP, C12orf76, POGLUT1, BRD9, EPN1, ORC3, NOL6, SUPT20H, CABLES2, TBX18, MDFIC, RRAS2, EPB41L5, FOXRED1, MKNK1, SLC16A5,
RDH11, FYTTD1, ZNF682, CCDC12, LIAS, POLE2, EIF3I, CHMP2A, ZEB1, FLVCR1, CNPY4, SLC35D2, OARD1, CHMP4B, ZNF257, YEATS2, ATP13A3, SIPA1L1, MRPL38, MTCH2, LONP2, MOB4, GATD3, CDH11, METAP1D,
PDHA1, FBXO10, CAV2, PHF13, MEGF9, TFB1M, FKBP15, CCN5, HSPA4, MTFR1, ZNF382, PTRH1, ICE1, PKNOX1, FBLN2, ANKRD27, SNX11, JAZF1, MYO9B, TP53BP2, SLC2A11, LAMTOR3, PRR3, PSMG1, RSU1,
SCG3, FYB1, ATG9A, SRBD1, ZNF26, DNAJC10, RASSF7, TPM2, GPR107, BTF3L4, DPH7, MMAB, DHX8, SERINC4, METRNL, APOL4, FAM32A, CHCHD1, KIAA1671, SERPINA11, RYR2, MED30, SMIM10L1, LRIG2, PI4K2B,
ADAP2, LPCAT1, U2SURP, ZNF484, ACTG1, DHX34, ARF6, CRELD2, NCR3LG1, NEO1, ACOT11, AEN, ERN1, TOR1B, RAD51D, RABL3, CNTD1, ZNF737, RABGEF1, ZER1, KRTDAP, SRD5A3, ZNF12, S100A2, STK35,
PRPF40A, UBXN1, CCDC88A, ZNF862, ATP10A, KHNYN, ARLN, GJC2, CPEB2, PHOSPHO2, PCNX2, SIRT4, NTMT1, TIMM23B, UQCC4, AGPAT4, TEAD3, GLCCI1, PDHB, STOML1, TRIM2, TAOK2, LUC7L, GFI1, CDK12,
WDR87, SMPD1, ZSWIM4, PCBP3, CHRNA4, MAP3K21, ASIC1, IL6ST, AMIGO2, TRDJ1, CCDC121, ATP5MF, LMNTD2, RAB40B, LAMTOR5, FOSL1, NAA50, ZNF425, NPIPB2, ATE1, ANKRD34A, EGR2, GDF9, KDM4B, RPS12,
USP40, CSTF3, ETFA, ATP6V1B2, PODXL2, PAXIP1, B3GNT2, TANGO2, CASZ1, CERCAM, MED4, ARHGAP18, TTLL1, RGL1, SYPL1, EXPH5, SPRED3, FBXO45, ECI1, MEIS1, SQOR, SNX7, PAPSS1, COL4A4, RPS11,
VLDLR, CDT1, AAK1, SLC49A3, SH2D2A, TAP2, CFAP97, MRPL30, LPP, TINAGL1, PDCD6, GFUS, SIM1, TMEM127, PTRH2, ICAM5, SLC25A19, PCOLCE2, ATP2A2, PUF60, PRKACA, SNRPD3, SLC12A7, ZNF689, FAM111A,
HLTF, DGKA, SNX3, PIWIL2, FKBP1A, SUV39H1, CLU, FNIP1, FXR2, IFT88, KCTD8, MAPRE2, RHEBL1, SOCS3, APOC3, DNAAF19, NES, FAAP24, MUC1, ZNF598, MRPS17, FRYL, TRAPPC9, ZFP36, SSTR2,
CACYBP, CHAF1B, PIGBOS1, PNKP, MRPL49, PROX1, WDR18, STAM, PEPD, SLC25A17, ACTB, COMMD6, CCNG1, CMTM7, ENOSF1, SYT11, NKTR, EEF1E1-BLOC1S5, LZTS2, SHKBP1, MTRF1, ACTA2, ASAP3, GABPA, KLHL22,
IFTAP, PPCDC, DCAF17, COL24A1, MDC1, ZNF202, MTA2, DNASE2, PIGO, MOSMO, ZNF433, NEK9, RECK, NXT2, LIMA1, PLAC9, MPC2, STARD5, STK16, CCT2, OPTN, ARL6, SCN1B, GFPT2, BTBD8,
CCAR2, CISD3, RPL10A, CEP85L, WRN, GLG1, SKA1, CDHR4, DDX60L, BABAM1, EIF4A1, TMED5, ELP4, MATCAP2, DDR1, EIF4E1B, SPECC1, TMEM135, CCDC86, GREM2, SPMIP8, AURKAIP1, OVCA2, FANCI, MUTYH,
VWA3B, LARP7, ITGB8, YWHAE, TTC29, PLIN5, COPS7B, MTHFD1, RRP7A, PRRC1, EPHX1, CENPI, DRC3, NDE1, SERPINA6, EEPD1, IFT46, MSL3, PRDX1, GNPDA2, CENPH, EGFR, ROPN1L, MTF2, BRSK2,
RNF126, ZSCAN21, LEMD2, ANKRD35, RPAIN, PNPLA4, TBC1D2, LTBP3, LIMS2, COQ8A, RBM5, KRT19, ZNF93, RSAD1, VPS26C, UXT, GPAM, KAT5, SLC6A4, CA2, AGO3, FDX1, SRGAP3, ZNF417, GLUD1,
ZFP30, ECHDC1, RNF115, DBP, DACT3, ZCCHC17, TRMT13, ZNF665, TRIO, SERPINA1, ANKH, GDAP1, RPS6KA5, MORC2, RPL7A, CAMTA1, HERC4, GEM, UBXN2A, NRP2, MRO, HTR5A, INHBE, SLC12A6, ZNF273,
NME1, MOGAT1, C19orf73, RWDD2B, MRPS15, CTF1, RALY, RAMAC, GFER, TVP23C, TSC2, WDR26, NIPAL1, PSMD14, APOO, TCF4, DUSP5, BTG2, ZNF408, NSMCE2, FADS1, SLC24A1, SMARCAL1, NDUFA8, ZNF248,
ZNF24, NEURL3, WDR44, TXNDC15, PTPRG, MAPDA, FBXL12, ZFAND3, RTL6, RAP2C, TMEM219, ZNF460, TBC1D10B, PEX11G, ZBTB10, CCND2, GRM2, DEGS1, MGAT3, CHRNB2, STAG1, CAPRIN2, ELAVL1, CYBC1, EIF1,
KLHL24, GPSM3, ACVR2A, WARS1, TRIM44, ZNF671, ATF4, RAB3A, NARS1, ISLR2, ZCCHC12, NRXN1, IFT172, SNX22, MLPH, CA5B, NLE1, STK17B, DNAJC28, SSUH2, SLC26A6, LARP4B, CFAP20DC, PDK1, ELL,
FRMD5, PHF6, MBD4, ZNF385A, CEP78, ZNF473, STMN1, TTC27, POLR3F, SEMA4G, PLA2G15, EMP1, ENOPH1, ACAP2, ZNF487, ZNF438, ACSS2, ZNF180, AEBP2, DIAPH1, ATP6V1E1, BRD2, LDHD, POGLUT3, ZNF600,
RASD1, CFDP1, TSPYL4, ARHGEF7, ANKRD13C, AMN1, GINS4, IL23A, RPS8, SDHAF3, RNF5, SUN2, JOSD1, DDO, TPST2, PCSK1, BEGAIN, GPD1L, ADCK5, ALG6, CDKN3, COQ9, AATF, YARS1, ARMC6,
MACO1, CKAP4, PLEKHO2, DSN1, WDR55, ZSCAN32, CEBPB, NAP1L1, CALM1, REXO5, FDFT1, MOGS, BACH2, TMX4, HMGN1, PDPK1, RBM48, ELL2, TNKS2, FH, MYO10, EZH2, RUFY2, FAM53A, TAF7,
EPS8L1, ATAD3B, HCFC1R1, NCKAP5L, PKP4, ZNF605, MAP4K2, ZNF581, AMBP, SNIP1, ARID5A, ZNF223, AKAP9, KRCC1, KIF20A, SNRPC, TBC1D15, SNN, TMEM120A, TIGD1, OLA1, CS, THAP7, HSD17B4, HOXB3,
IPMK, NUDT3, ANKRD17, SNRNP200, SIN3B, EIF3M, PTGS1, ZNF491, ZC4H2, ATM, DPY19L4, ZNF92, FRY, CECR2, KHDC4, NLGN1, STARD9, ANGPTL2, PSMC3IP, SRC, NEMP1, NCOA3, FABP5, SLC25A35, SEC14L5,
BORCS7-ASMT, DERPC, NECTIN1, MTERF3, NDUFAF7, TENT2, WASF2, TMED4, DMRT2, ACBD7, LIPM, XIAP, MTHFS, ATP5IF1, SLC26A7, CPD, STRADB, DNAJB11, FRS2, SLC25A25, CD59, PLEKHO1, CDKL5, RNMT, TIMP3,
PAIP1, ZKSCAN2, CCDC8, MIEF1, NCAPH2, TYMP, ABCB8, CCDC116, FNDC11, CKB, CADPS, KIF17, ASB7, PITX3, PGM2, ATXN7L3, MCRS1, CD82, CBFA2T2, AP2A2, PSMD2, UXS1, NSUN5, TMEM256, CRIPT,
ZMYM3, HTRA2, EFCAB7, ATP6V0A2, DTNBP1, SLC25A12, VAMP5, ZNF774, SMTN, NUP42, VIM, WDR20, ZNF181, RND2, TESK1, ADAMTS7, SMAD2, PRKDC, CDKN1A, PPFIA4, MMS19, SORT1, KRT7, ABHD14A, YWHAZ,
XKR9, GID4, DENND5B, PLCXD1, TMA16, IQCE, ZBTB21, PXDC1, DECR1, VPS16, DR1, GORASP2, ACAT1, CRYZL1, UTP4, COMMD3, SNRPE, WHAMM, ASB6, SPICE1, KCTD3, FAM53C, JPH2, SGPP1, FNTA,
WASHC2A, CCNH, CLGN, PEAK3, CTNS, SLC17A7, FAXDC2, GUCY1A2, JMJD6, RMND1, BORA, C19orf25, PPIB, BLOC1S5-TXNDC5, KRT18, NDUFB9, DDX10, BBS1, ACTR3, CASP3, TIMM17B, QARS1, HJURP, MRPL50, ISG20L2,
NCOA4, ATOX1, USP43, ZBTB43, ZNF16, PFN1, YIPF3, SLC25A53, FAM171B, TMEM131, KCMF1, RPL26, HIF1A, UNC13B, TEAD2, LDLRAD3, CLK3, EEA1, ZNF655, GRM8, ZDHHC13, BLOC1S4, WDR48, CCDC71L, IARS2,
HMGCR, POMP, KCTD21, E2F6, SERF2, THUMPD3, PRDM2, FMO4, SNAPIN, AGT, ADAP1, PMAIP1, STX16-NPEPL1, RGS10, PYCR3, YPEL3, PROS1, PLPP6, CYP4F12, PER1, CAGE1, RNF11, ZMYND12, RBBP5, SPIDR,
GZF1, ADAMTS3, RFX1, ALG10, UNC79, COL5A2, CFAP61, MAD1L1, ZNF638, RTN3, FBH1, IFI30, NRF1, GRHPR, NOC4L, TBC1D14, KIAA0040, FKTN, RAB27A, APEX1, MAOA, PRR36, GOSR2, TAX1BP1, ASAP1,
KIFC1, TGFBR1, PRICKLE2, MRPL47, RIPK2, UPP2, BBS2, BACE1, CAMK4, GIPC1, BAG4, DDOST, RAB4B, SELENOH, NRG1, ELOVL6, HADHA, CDC7, POP4, ATP2B1, ZNF625, VTN, HIPK1, MARK4, XG,
HCFC1, FBXW9, AKAP7, BAG2, ZNF394, ZNF771, MYO15A, PGAP2, GSTM2, MIPEP, A1BG, CIAO1, LIN37, LYZ, RPL5, CTNNBL1, MIGA2, MCM5, MDH2, TPP2, LRP4, ANAPC2, MTBP, LRRC4, DPP9,
SLC29A2, TUB, TMEM217, GNAS, SFN, MAFF, UBAP2L, RAB33B, PMPCB, SLC25A15, DNAAF9, PHOSPHO1, RBPJ, DUSP16, PLXNC1, PRKCZ, TESC, PEX2, ATP2B4, PKD1L2, MEIS2, TOR1AIP1, USP21, PARD6A, LRRC8D,
SETD7, EWSR1, ZSWIM3, NUDT22, ADH5, KMT5A, KCNH4, CYC1, CMTR2, LSM5, CSK, SPRY2, FAM162A, FRMD6, RPS27A, VCAN, GPR20, CEBPZOS, HIP1R, NUP155, PSMB9, DCLRE1A, RAP1B, RPH3A, PLSCR3,
MYL6B, CNOT3, PHF14, CLIP3, ANKRD31, RHBDD2, NOP58, NOP53, TCOF1, RCN2, IQSEC2, POLH, TNFRSF12A, KIF14, APOE, JUNB, POLQ, PRCP, L3MBTL1, NUFIP2, RIBC1, CDK5R1, TMEM9, NYAP1, ULBP2,
MINDY2, ZNF621, CDC42EP4, CFAP36, VILL, FXR1, PHC2, DACT1, VDAC2, SAR1B, ZCWPW1, PGAM5, MCTS1, MAP2K5, HID1, KLF3, RPS4Y1, RNPEP, HCAR2, EGLN2, DENR, SPATA17, WDR89, ADPRM, RUSC2,
PHF12, HECTD3, CRELD1, CTDSP1, CRISPLD2, EIF3F, AKNA, CCDC90B, FBXO48, UHRF2, SELENBP1, PSMA3, ZC3H7A, PITX2, GUCD1, TSPAN31, PATL1, FKBP1B, TOP3A, MSX2, ARFGEF2, LZTS3, AP3S1, PARK7, KRAS,
DRD3, DGKI, EFCAB13, KCTD10, TRABD2B, BMPR1B, MCM7, PRH1, TCF12, SURF2, CPSF3, SKP1, FAM114A1, MASTL, TBC1D22A, PMM1, CRTC2, MPV17L2, TTLL11, SPIN4, IST1, COA7, SOHLH2, MMS22L, ZNF518B,
UFL1, BAP18, RBM12B, GLB1L, SEC63, CIMIP5, CALR, CRYM, ATAD5, ACADSB, USP30, GTSE1, PDZRN3, KDELR2, ELAVL2, COLQ, ZNF879, ZMAT5, ZNF823, FAHD1, ESYT2, TBC1D8, PET100, LTAP1, COX7B,
ARL2, BBC3, CD46, FAM131A, RASGRF1, CCDC122, NT5DC1, TTC33, SAP130, ZNF74, RAPGEF3, APPL1, ANTXR2, RPL8, EMC3, PUS10, ERGIC2, USF3, DHX33, CCDC71, DEF8, FBRS, WIPF2, SCN9A, SAAL1,
SOD3, SUCLA2, CCDC18, POLG2, RHOC, F11R, GPI, RMND5B, NUP160, NOL12, MRTFA, TRPV3, ENPP6, JMJD4, METTL25, ERBB3, MAP2K4, USP14, KRT10-AS1, LCMT2, MUL1, WTAP, LAMA3, THAP12, FOSL2,
INPP5A, TPD52, ARAP1, STARD4, EBAG9, TOX, ARL2-SNX15, MYDGF, ARL5A, SLC16A13, TBC1D13, KIAA1191, TOPBP1, SLC25A30, H2AC4, UBE2D2, IGFL4, MACIR, CLASP1, CDR2, FMOD, NEURL2, CCM2, SLC27A4, RNASEH2B,
PEBP4, HEXIM1, GSTP1, TMEM87A, TRAJ57, NCOR2, MTARC1, SPART, FLII, DDX11, STRN, FECH, TMX3, SIX1, FBXO34, TPRG1, VGF, DYRK3, GGH, H3-3A, ZBTB14, LY6G5C, COG3, ICAM3, ZBTB3,
ZNF77, COMMD3-BMI1, XRCC4, DEFB1, C2CD4A, CEBPG, TLN1, PPP1R1B, TTC3, BAHCC1, BCAR1, GATAD2A, MAP2K6, CHLSN, TRIM47, TEDC2, TIMM10B, EXOC4, PIK3C3, SLC25A37, KIF13B, NIT1, EXT1, YBEY, HGD,
MOCS2, SOX13, ENTPD4, TGS1, PRKAR2A, POFUT3, NSG2, MAGT1, LAP3, NAA10, TXNL4B, SERPINE2, VWA5B2, DERL3, SAXO5, MMP15, PET117, SLC38A1, C1orf159, ZNF724, ATAD3A, TCTN1, PREB, PBX4, PTK7,
HNRNPUL2, ATP1B2, MBD6, PRELID3B, CHRNB1, EZH1, EIF2B2, GHITM, PSMA7, BIN3, BRIP1, FAM174C, C11orf24, CD19, OAZ2, CD276, CEP76, EEF1A1, LARP1, BICRA, MCAT, NCBP2AS2, RFX4, H2AZ2, UTP25,
MED24, CD36, MRM3, HOGA1, CACHD1, MSH5, B4GALT7, FERMT2, GTF2H3, CIRSR, EIF2S1, KIF3B, PBRM1, JARID2, PPP1R3D, TMEM101, PTPRA, ERI2, FASTKD5, UPF3A, BPHL, QSOX2, FANCG, UQCC1, PDGFRB,
LRIG1, FILIP1L, GEMIN8, CEP192, JUND, GSDMA, STEAP1B, MT1A, KIFBP, OAT, STK17A, CFAP91, POM121, UNG, BCKDK, RAB43, MAN2C1, PMPCA, SRGN, EEF1E1, RTN4IP1, UBXN7, RLIM, HSPA8, TSNAX,
PCDHGC3, LAMB2, MBOAT2, UCHL5, CYB5R4, FLAD1, NEU3, SIX5, PABPN1, ELK4, CKAP2, RAE1, LARP4, DDA1, SH3BGRL3, SPTLC1, TCAIM, MYO1B, CTDP1, ATP5PO, NDUFA5, TDRP, TIMM13, HIVEP3, SLC25A4,
HMGCL, FTH1, ARHGAP17, TRAPPC12, TTLL12, SLC7A8, SDF4, HSF2, SKA2, SEC61G, BNIP2, ATG101, PYCR2, PGAP4, WDR53, ZNF91, KLHL8, FEN1, STX10, RBM12, TPRN, ZMIZ1, PEMT, ATIC, LEKR1,
BFSP1, IL4R, SLC71A3P, ADK, ZNF574, CERS6, IER3IP1, MAP4, ZFP3, DSCC1, BIRC3, H2AX, ANAPC15, PRPS1, EIF3D, CDK1, POLR2J, MOSPD2, PRPF8, TRAPPC8, DCTN1, DDX59, MFAP4, BAZ1B, ANGPTL4,
RPS10, ZNF322, STARD13, NLK, ERBB4, SLC30A5, CEP162, UBAP2, RHCE, ESYT3, HARS2, RSF1, TRNT1, NUDC, ARV1, TXN, PLEKHG3, APOBEC3C, HNRNPH3, SLC39A2, TLL2, HSP90B1, ERV3-1, TMOD2, LIG1,
KDM4D, MRTO4, RASA1, ARPC4-TTLL3, TRIM15, AK4, MARCHF7, FKBP5, POT1, ORMDL2, HNRNPDL, RBFA, CCDC170, AOC3, NUDT19, CCDC61, COMMD9, ACP6, AQP11, LAMP1, RAD1, CYP11A1, ZNF559, GPR156, GDPD5,
USP46, PLOD3, FEM1C, TMSB10, ST7L, CNGA3, AQR, ZNF397, AMPH, JSRP1, ADAMTS17, FAM133B, NTAQ1, LPIN3, GRK6, RB1CC1, SLC4A7, CTSD, RTN4RL1, IGSF9B, ZNF431, H6PD, ALS2, HDLBP, CD58,
CPSF4, SDHAF2, JPT2, CFAP299, RNF123, HDAC4, TMEM53, SIRAL2, RNASE2, RPL23, S100A10, PIK3CA, PHACTR2, TMEM181, PLXNA3, SLC25A39, TTYH3, KLHL32, MBOAT7, CR1L, S1PR1, ZCCHC8, NHSL1, ABHD1, ITGA5,
TBCEL, PDCD10, RBKS, SLC35F2, KLC1, MAD2L2, NR6A1, CIART, RANBP9, ZSCAN29, CEP170, RGS9BP, PEF1, MMP11, LSG1, ZNF83, IGF2BP3, LPIN1, LGI4, GRK3, HDAC1, TOM1L2, ERH, NARF, FARP1,
ANAPC11, OIP5, CALCOCO2, GAS2L1, FIRRM, DNAJC2, PLPP3, KCTD6, SCGB2B2, UBE2E3, AKTIP, NEDD8-MDP1, BEX3, ANGPTL8, SPIRE2, RAB24, PCLAF, AGTR1, IP6K2, DNAI1, PARN, GPSM1, FYN, PSMB10, GET3,
NRSN2, RTF2, TAMM41, SIRT1, PDCD11, MSANTD2, MRPL2, TAF5, RAB11FIP4, PDLIM2, RPL36AL, B3GNT5, ENC1, ATP13A4, PRLR, IL17RB, FBXL2, CDK2, DHX40, MRPS34, DZANK1, DUS4L, GTF2A1, CDC42SE1, ANG,
SCNN1A, CSTA, CENPS-CORT, WWOX, RASSF3, PIM1, CUL5, C17orf67, BRIX1, MYOF, TXNL1, KBTBD7, RBL2, GJA1, EBPL, RNF135, RPP21, GXYLT1, PPP1CC, KREMEN1, SPCS1, PIN4, NPW, TUBA1B, ODAD3,
FUZ, PPIL3, CSTF2T, TPST1, CFAP92, RAF1, ERLIN1, CENPK, HSPE1, PRORP, HEXIM2, ADIPOR2, FST, DHX15, TMEM14A, EIF2AK4, DOCK6, SCRIB, ZBTB49, PNPO, CTNND1, ZNF81, SPAG5, ARL1, ZNF546,
BRD3OS, CPAMD8, VWA5A, USP36, FAU, ODF2, IQCK, SEPTIN8, NUP43, TXNRD2, SLC37A2, GAR1, LSP1, EEF1D, EPS8, ADAMTS9, NOC3L, EPOR, ADIPOR1, MYD88, EFCAB5, DMXL2, USB1, GAPDH, FAR1,
IRX2-DT, HNRNPC, SRCIN1, COLGALT1, SMIM12, ZNF606, STK38, RRP36, ZSCAN31, PAAT, MON2, ARL4A, NIPA1, HPF1, PRKRIP1, PRADC1, ANKHD1, WWP1, SUDS3, MPPE1, SNU13, GOLGA7, PROSER1, EXO1, SIRT5,
ENO3, GTF2H4, ENTPD7, GLTP, TTLL5, MAMLD1, RAB11B, HSP90AA1, DKC1, RALA, USH1G, KLHDC8B, IK, ZNF485, ZCCHC7, CITED4, DCP2, SORBS3, MYO19, NLRC5, ARHGAP4, UBR2, MOK, PPM1G, ZNF90,
COMMD2, M1AP, RACK1, COX6B1, MAPRE3, SLC25A40, NSDHL, PLEKHA4, KCNN3, BICDL1, JAK2, BCL2L13, TOMM7, BID, ZNF738, MPRIP, GPN1, DPF3, SCN2A, INTS15, TMEM87B, IGSF8, NDUFA10, UBR1, SUMF2,
TMEM45A, NAB1, KLF7, STARD6, MMP2, IL17RD, EPB41L4B, LASP1, CNTN1, USP34, SYPL2, ZDHHC17, IZUMO1, PTPN18, TUSC1, SLC25A22, KDM6A, CDIP1, BSDC1, PPT2, SYNC, HHAT, ZKSCAN8, RET, TPCN1,
MED21, HRCT1, CCNQ, IL6R, IFT80, ADI1, PSMD11, CARD10, SFPQ, PKN2, PTGDR2, MAP2K7, CAPN12, NSMF, ZBTB40, ACTN2, SPPL2A, SLC22A15, POLR2K, SNRNP27, NXT1, GLDN, ATP5ME, DNAJB9, RMI2,
ZSWIM1, SACM1L, RAD51C, KDM5D, FGD6, COPS4, MB, LGALS3BP, UNKL, FOXO1, ITFG2, SKAP2, TIGD2, RPL27A, SYNPO2, NCOR1, TRIL, PLEKHH3, ZNF586, MANBA, MYO6, DYNLL1, GTPBP10, FBXO31, SNORC,
APTX, OAS3, HMGCS1, PRDM1, TXNRD3, SCIN, HERPUD1, RPGRIP1L, SC5D, QPCTL, ZSWIM6, SH2D3A, ITPA, PAK1IP1, ESCO1, TSC22D3, TRHDE, FLYWCH1, RXFP3, SCLT1, SEMA3D, COPS6, CNN1, ERLIN2, HACD2,
ERF, MMACHC, MOB1A, ARHGEF18, PHETA2, SPAST, KPNA5, WAC, CDC42, SERTAD2, PPIF, LACTB2, DUSP4, ACBD4, USP45, VPS37D, CSNK2B, USP39, MYCBP, CDK19, SMARCE1, SMIM10L2B, COX6B2, FMO5, EEF1AKMT4,
ZNRF2, COL5A1, AGO1, THRB, SIAH2, TIPRL, XPNPEP1, ANKMY2, TP53INP2, STXBP5L, LPAR6, RHEB, CARD14, MTURN, ANKRD36, TTC39B, SLC71A1, RAD51AP2, TM4SF4, RNF187, H2AC20, CDC42BPB, PPP2R1A, OBSL1, CYP2W1,
SORD, NKPD1, BTRC, EP400P1, KCTD9, CASP9, FIS1, PRXL2C, IDH2, CFAP99, MYBL1, ALG9, WWC3, KCNAB3, GNG10, ARRDC2, FAM89B, ERAL1, BPNT2, GALE, CRLS1, IL17RA, UCKL1, TENM3, MRPS22,
PSMB3, CHAMP1, PYGM, DHX16, SPMAP2L, QTRT2, CDHR2, NPAS1, TRIM38, AADACL2, PRPH, FDXR, PARD6B, ZNF107, CCDC146, SGMS1, OCIAD2, AFG1L, NRDC, EVA1B, OSBPL6, RIDA, GRAMD1B, TMEM192, EBNA1BP2,
SHMT2, ZNF146, BKGD, IFT25, MARS1, LTO1, ADSL, FASTKD3, SPECC1L, TBC1D31, CRAMP1, PHLDA3, PDE3B, TRAF4, CLCC1, ZBED5, RASSF4, S100A1, WWP2, CCL2, OSTC, C9orf40, BBS12, NXPE3, ALG12
